Organism: Homo sapiens
Source: Rat Genome Database disease ontology annotations
Evidence codes: IAGP association of genotype and phenotype

Genes annotated directly (1):
- IDH3G (isocitrate dehydrogenase (NAD(+)) 3 non-catalytic subunit gamma): IAGP from ClinVar; IAGP from OMIM

Disease: retinitis pigmentosa 99
A retinitis pigmentosa that has material basis in mutation in the RLBP1 gene on chromosome 15q26.1.
Identifier: DOID:0061127
Synonyms: RP99
Parent terms: is a retinitis pigmentosa
